# chronic progressive chorea; huntington disease

Organism: Homo sapiens
Source: Harmonizome dataset GAD Gene-Disease Associations
Set type: disease
Association: gene-disease associations curated from genetic association studies
Measurement: genetic association by data aggregation from genome-wide association and other genetic association studies

disease cluster belonging to disease group neurological (Genetic Association Database)

Genes (14):
ADORA2A APOE ATG16L1 ATG3 ATG5 ATG7 BECN1 CBS HAP1 HTT MTHFR MTR MTRR OGG1
